intestinal stem cell homeostasis
Drosophila melanogaster, Gene Ontology annotations

Any biological process involved in the maintenance of the steady-state number of intestinal stem cells within a population of cells.

Identifier: GO:0036335
Parent terms: is a homeostasis of number of cells
Aspect: biological process
Evidence codes: IEP expression pattern; IGI genetic interaction; IMP mutant phenotype

Genes annotated directly (36):
- Atac2 (Ada2a-containing complex component 2): involved in, IMP PMID:23535028
- brm (brahma): involved in, IMP PMID:24137538
- bun (bunched): involved in, IMP PMID:26323255
- Burs (Bursicon): involved in, IMP PMID:24814146
- Cat (Catalase): involved in, IMP PMID:25166757
- cnc (cap-n-collar): involved in, IMP PMID:25166757
- Dad (Daughters against dpp): involved in, IEP PMID:23733344
- dpp (decapentaplegic): involved in, IEP PMID:23733344
- esg (escargot): involved in, IMP PMID:28428611
- GATAe (GATAe): involved in, IMP PMID:26719127
- Gtpx (Glutathione peroxidase homolog with thioredoxin peroxidase activity): involved in, IMP PMID:25166757
- H (Hairless): involved in, IGI with mir-305 PMID:25367037
- hep (hemipterous): involved in, IMP PMID:25166757
- Hsc70-3 (Heat shock protein 70 cognate 3): involved in, IMP PMID:25166757
- InR (Insulin-like receptor): involved in, IGI with mir-305 PMID:25367037
- Mad (Mothers against dpp): involved in, IEP PMID:23733344
- Madm (MLF1-adaptor molecule): involved in, IMP PMID:26323255
- mir-305 (mir-305 stem loop): involved in, IMP PMID:25367037
- mir-bft (bereft): involved in, IMP PMID:28017617
- N (Notch): involved in, IMP PMID:22522699; IMP PMID:25166757
- Nach (nach): involved in, IMP PMID:28017617
- Pi3K92E (Phosphatidylinositol 3-kinase 92E): involved in, IGI with mir-305 PMID:25367037
- pie (pineapple eye): involved in, IMP PMID:25959206
- Pvr (PDGF- and VEGF-receptor related): involved in, IMP PMID:22722927
- Ras85D (Ras oncogene at 85D): involved in, IMP PMID:22722927
- rk (rickets): involved in, IMP PMID:24814146
- Sara (Smad anchor for receptor activation): involved in, IMP PMID:24803650
- SERCA (Sarco/endoplasmic reticulum Ca(2+)-ATPase): involved in, IMP PMID:23434461
- sip3 (septin interacting protein 3): involved in, IMP PMID:25166757
- Src42A (Src oncogene at 42A): involved in, IMP PMID:24788409
- Stat92E (Signal-transducer and activator of transcription protein at 92E): involved in, IMP PMID:23733344
- Tao (Tao): involved in, IMP PMID:25160975
- Tsc1 (Tsc1): involved in, IMP PMID:23843608
- upd1 (unpaired 1): involved in, IMP PMID:23038775; IMP PMID:23733344
- upd3 (unpaired 3): involved in, IMP PMID:23110761; IEP PMID:23733344
- Xbp1 (X box binding protein-1): involved in, IGI with bsk PMID:25166757; IGI with N PMID:25166757; IGI with hep PMID:25166757; IGI with Keap1 PMID:25166757; 3 more
